Organism: Homo sapiens
Source: Harmonizome dataset PFOCR Pathway Figure Associations 2024
Set type: pathway
Association: protein-pathway associations extracted from figures in published literature
Measurement: association by literature curation

Genes (28):
CMAS, GNE, NANP, NANS, NEU1, NEU2, NEU3, NEU4, SLC17A5, SLC35A1, ST3GAL1, ST3GAL2, ST3GAL3, ST3GAL4, ST3GAL5, ST3GAL6, ST6GAL1, ST6GAL2, ST6GALNAC1, ST6GALNAC2, ST6GALNAC5, ST6GALNAC6, ST8SIA1, ST8SIA2, ST8SIA3,
ST8SIA4, ST8SIA5, ST8SIA6

Gene list: PMC3081824__F3
Transcriptome Profiling of Bovine Milk Oligosaccharide Metabolism Genes Using RNA-Sequencing (Pathway Figure Optical Character Recognition, )
Study: PMC3081824
Link: https://pfocr.wikipathways.org/figures/PMC3081824__F3.html
